Compound: DIPYRITHIONE
Species: Homo sapiens
Database: DGIdb

Targets (6):
- AR (androgen receptor): DTC
- EHMT2 (euchromatic histone lysine methyltransferase 2): DTC
- HTT (huntingtin): DTC
- KAT2A (lysine acetyltransferase 2A): DTC
- NFE2L2 (NFE2 like bZIP transcription factor 2): DTC
- VDR (vitamin D receptor): DTC
